Organism: Danio rerio
Source: Alliance of Genome Resources disease annotations
Evidence codes: IEA electronic annotation

Associated genes (1):
- gtpbp3 (GTP binding protein 3, mitochondrial): implicated via orthology, IEA based on GTPBP3 (Hsa)

Disease: combined oxidative phosphorylation deficiency 23
A combined oxidative phosphorylation deficiency characterized by early childhood onset of hypertrophic cardiomyopathy and/or neurologic symptoms, including hypotonia and delayed psychomotor development that has material basis in homozygous or compound heterozygous mutation in the GTPBP3 gene on chromosome 19p13.11.
Identifier: DOID:0111500
Synonyms: COMBINED OXIDATIVE PHOSPHORYLATION DEFECT TYPE 23; COXPD23; GTPBP3-related condition; GTPBP3-RELATED DISORDERS
Parent terms: is a autosomal recessive disease; is a combined oxidative phosphorylation deficiency
